microRNA set: MX2
Species: Homo sapiens
Database: miEAA, miRTarBase mature

microRNAs (19):
hsa-miR-146a-5p hsa-miR-148a-5p hsa-miR-2117 hsa-miR-223-5p hsa-miR-297 hsa-miR-3611 hsa-miR-4670-3p hsa-miR-4768-5p hsa-miR-506-5p hsa-miR-511-3p hsa-miR-567 hsa-miR-574-5p hsa-miR-630 hsa-miR-6817-3p hsa-miR-6833-3p hsa-miR-6867-5p hsa-miR-6873-3p hsa-miR-7110-3p hsa-miR-892c-5p
